Disease: spermatogenic failure 46
Species: Rattus norvegicus
Database: Rat Genome Database disease ontology annotations
Description: A spermatogenic failure characterized by male infertility due to asthenoteratozoospermia with multiple morphologic abnormalities of the flagella and disorganization of the axonemal and periaxonemal structures that has material basis in homozygous or compound heterozygous mutation in the DNAH8 gene on chromosome 6p21.2.
Identifier: DOID:0112164
Synonyms: DNAH8-RELATED CONDITION; SPGF46
Parent terms: is a autosomal recessive disease; is a spermatogenic failure
Evidence codes: ISO sequence orthology; ISS sequence or structural similarity

Genes annotated directly (1):
- Dnah8 (dynein, axonemal, heavy chain 8): ISO from OMIM; ISO from ClinVar PMID:16199547; ISS from MouseDO
